Organism: Homo sapiens
Source: miEAA, NPInter mature

microRNAs (2):
hsa-miR-1298-5p, hsa-miR-154-3p

microRNA set: CMC1
